PMC7226520 F3
Homo sapiens, Enrichr library PFOCR Pathways 2023

Study: PMC7226520
Set type: genes read from a pathway figure of a published paper
Resource: https://pfocr.wikipathways.org/

Genes (13):
AGRP G6PC1 LEP LEPR MAK MTOR NPY PPARA SOCS3 STAT3 TNF TRADD TRAF2
